nephritis
Homo sapiens, Rat Genome Database disease ontology annotations

A kidney disease that is characterized by an inflammation of the kidneys.

Identifier: DOID:10952
Synonyms: nephritides
Parent terms: is a kidney disease; is a Inflammation
Child terms with annotated genes: lupus nephritis (54); interstitial nephritis (50); Alport syndrome (17); pyelitis (23); glomerulonephritis (371); Hypertensive Nephropathy (13)
Further genes annotated only to more specific terms: 384
Evidence codes: EXP inferred from experiment; IAGP association of genotype and phenotype; IDA direct assay; IEP expression pattern; ISO sequence orthology

Genes annotated directly (42):
- SERPINB7 (serpin family B member 7): ISO PMID:11473647
- FCGR3A (Fc gamma receptor IIIa): ISO PMID:16520389
- EDN1 (endothelin 1): treatment, ISO PMID:9176845
- SAMD9 (sterile alpha motif domain containing 9): IAGP from ClinVar PMID:25741868
- CXCR2 (C-X-C motif chemokine receptor 2): ISO PMID:11313419
- COL4A5 (collagen type IV alpha 5 chain): IAGP from ClinVar PMID:25741868
- LGALS1 (galectin 1): EXP from CTD PMID:11044214
- ITGAL (integrin subunit alpha L): treatment, ISO PMID:8773354
- CCND2 (cyclin D2): ISO PMID:15654821
- PARP1 (poly(ADP-ribose) polymerase 1): IAGP PMID:16461442
- FAS (Fas cell surface death receptor): EXP from CTD PMID:26590112
- HLA-B (major histocompatibility complex, class I, B): EXP from CTD PMID:3084782
- PTK2B (protein tyrosine kinase 2 beta): treatment, ISO PMID:25176084
- IL4 (interleukin 4): ISO PMID:7967345
- ICAM1 (intercellular adhesion molecule 1): treatment, ISO PMID:8773354
- ITGA4 (integrin subunit alpha 4): treatment, ISO PMID:9773789
- ACE (angiotensin I converting enzyme): susceptibility, IAGP PMID:22895845
- ITGAM (integrin subunit alpha M): ISO PMID:21900205
- LGALS9 (galectin 9): EXP from CTD PMID:11044214
- FOXC2 (forkhead box C2): IAGP PMID:15523639
- NOS3 (nitric oxide synthase 3): susceptibility, IAGP PMID:22895845
- MYO1E (myosin IE): IAGP from ClinVar PMID:28492532
- IFNG (interferon gamma): IEP PMID:22752353
- BDKRB1 (bradykinin receptor B1): ISO PMID:18809736
- PLAU (plasminogen activator, urokinase): EXP from CTD PMID:12671112
- ALB (albumin): EXP from CTD PMID:161594
- CCL2 (C-C motif chemokine ligand 2): IEP PMID:24414608
- CASP8 (caspase 8): treatment, ISO PMID:28039298
- MTOR (mechanistic target of rapamycin kinase): ISO PMID:22696604
- AGTR1 (angiotensin II receptor type 1): ISO PMID:12077487
- LGALS3 (galectin 3): EXP from CTD PMID:11044214
- CYP1A1 (cytochrome P450 family 1 subfamily A member 1): ISO PMID:21907489
- MT-ATP8 (mitochondrially encoded ATP synthase 8): susceptibility, ISO PMID:19759059
- SMAD7 (SMAD family member 7): ISO PMID:11170839
- ITGB2 (integrin subunit beta 2): treatment, ISO PMID:8773354
- SNRPD1 (small nuclear ribonucleoprotein D1 polypeptide): IDA PMID:11771960
- PTK2 (protein tyrosine kinase 2): treatment, ISO PMID:25176084
- CCL3 (C-C motif chemokine ligand 3): ISO PMID:21370451
- CCR5 (C-C motif chemokine receptor 5): EXP from CTD PMID:26055553
- LEPR (leptin receptor): EXP from CTD PMID:29988851
- SMAD6 (SMAD family member 6): ISO PMID:11170839
- CYP2J2 (cytochrome P450 family 2 subfamily J member 2): ISO PMID:25840911
